Curated Gene Ontology annotations of one organism
Evidence codes: ISS sequence or structural similarity

chromatin remodeling (biological process, GO:0006338)
- PER2 (Period circadian protein homolog 2): involved in, ISS
- PER1 (Period circadian protein homolog 1): involved in, ISS

circadian regulation of gene expression (biological process, GO:0032922)
- Clock (Circadian locomoter output cycles protein kaput): involved in, ISS
- CRY1 (Cryptochrome-1): involved in, ISS
- PER2: involved in, ISS
- PER1: involved in, ISS

circadian rhythm (biological process, GO:0007623)
- CRY1: involved in, ISS

entrainment of circadian clock by photoperiod (biological process, GO:0043153)
- CRY1: involved in, ISS
- PER1: involved in, ISS

fatty acid metabolic process (biological process, GO:0006631)
- PER2: involved in, ISS

gluconeogenesis (biological process, GO:0006094)
- CRY1: involved in, ISS
- PER2: involved in, ISS

glucose homeostasis (biological process, GO:0042593)
- CRY1: involved in, ISS

glycogen biosynthetic process (biological process, GO:0005978)
- PER2: involved in, ISS

lactate biosynthetic process (biological process, GO:0019249)
- PER2: involved in, ISS

negative regulation of DNA-templated transcription (biological process, GO:0045892)
- Clock: involved in, ISS
- CRY1: involved in, ISS
- CRYAB (Alpha-crystallin B chain): involved in, ISS
- PER2: involved in, ISS

negative regulation of G protein-coupled receptor signaling pathway (biological process, GO:0045744)
- CRY1: involved in, ISS

negative regulation of JNK cascade (biological process, GO:0046329)
- PER1: involved in, ISS

negative regulation of canonical NF-kappaB signal transduction (biological process, GO:0043124)
- PER1: involved in, ISS

negative regulation of circadian rhythm (biological process, GO:0042754)
- CRY1: involved in, ISS
- PER2: involved in, ISS

negative regulation of fat cell proliferation (biological process, GO:0070345)
- PER2: involved in, ISS

negative regulation of gluconeogenesis (biological process, GO:0045721)
- CRY1: involved in, ISS

negative regulation of nuclear receptor-mediated glucocorticoid signaling pathway (biological process, GO:2000323)
- Clock: involved in, ISS
- CRY1: involved in, ISS
- PER1: involved in, ISS

negative regulation of protein ubiquitination (biological process, GO:0031397)
- CRY1: involved in, ISS
- PER2: involved in, ISS

negative regulation of transcription by RNA polymerase II (biological process, GO:0000122)
- CRY1: involved in, ISS
- PER2: involved in, ISS
- PER1: involved in, ISS

positive regulation of DNA-templated transcription (biological process, GO:0045893)
- Clock: involved in, ISS
- hif-1a (Hypoxia-inducible factor 1-alpha): involved in, ISS

positive regulation of transcription by RNA polymerase II (biological process, GO:0045944)
- PER1: involved in, ISS

post-transcriptional regulation of gene expression (biological process, GO:0010608)
- PER1: involved in, ISS

proteasome-mediated ubiquitin-dependent protein catabolic process (biological process, GO:0043161)
- Clock: involved in, ISS

protein acetylation (biological process, GO:0006473)
- Clock: involved in, ISS

regulation of DNA damage checkpoint (biological process, GO:2000001)
- CRY1: involved in, ISS

regulation of DNA-templated transcription (biological process, GO:0006355)
- Clock: involved in, ISS

regulation of cell cycle (biological process, GO:0051726)
- PER2: involved in, ISS

regulation of circadian rhythm (biological process, GO:0042752)
- Clock: involved in, ISS
- CRY1: involved in, ISS
- PER2: involved in, ISS
- PER1: involved in, ISS

regulation of cytokine production involved in inflammatory response (biological process, GO:1900015)
- PER1: involved in, ISS

regulation of glutamate uptake involved in transmission of nerve impulse (biological process, GO:0051946)
- PER2: involved in, ISS

regulation of hair cycle (biological process, GO:0042634)
- Clock: involved in, ISS
- PER1: involved in, ISS

regulation of insulin secretion (biological process, GO:0050796)
- Clock: involved in, ISS
- PER2: involved in, ISS

regulation of neurogenesis (biological process, GO:0050767)
- PER2: involved in, ISS

regulation of p38MAPK cascade (biological process, GO:1900744)
- PER1: involved in, ISS

regulation of sodium ion transport (biological process, GO:0002028)
- PER1: involved in, ISS

regulation of type B pancreatic cell development (biological process, GO:2000074)
- Clock: involved in, ISS

regulation of vasoconstriction (biological process, GO:0019229)
- PER2: involved in, ISS

response to activity (biological process, GO:0014823)
- CRY1: involved in, ISS

response to glucagon (biological process, GO:0033762)
- CRY1: involved in, ISS

response to hypoxia (biological process, GO:0001666)
- hif-1a: involved in, ISS

response to ischemia (biological process, GO:0002931)
- PER2: involved in, ISS

response to light stimulus (biological process, GO:0009416)
- CRY1: involved in, ISS

response to redox state (biological process, GO:0051775)
- Clock: involved in, ISS

signal transduction in response to DNA damage (biological process, GO:0042770)
- CRY1: involved in, ISS

spermatogenesis (biological process, GO:0007283)
- Clock: involved in, ISS

white fat cell differentiation (biological process, GO:0050872)
- PER2: involved in, ISS

DNA binding (molecular function, GO:0003677)
- Clock: enables, ISS

DNA-binding transcription factor activity (molecular function, GO:0003700)
- Clock: enables, ISS

E-box binding (molecular function, GO:0070888)
- Clock: enables, ISS

RNA polymerase II cis-regulatory region sequence-specific DNA binding (molecular function, GO:0000978)
- Clock: enables, ISS

chromatin DNA binding (molecular function, GO:0031490)
- Clock: enables, ISS
- PER1: enables, ISS

histone acetyltransferase activity (molecular function, GO:0004402)
- Clock: enables, ISS

protein heterodimerization activity (molecular function, GO:0046982)
- hif-1a: enables, ISS

protein homodimerization activity (molecular function, GO:0042803)
- CRYAB: enables, ISS

sequence-specific DNA binding (molecular function, GO:0043565)
- Clock: enables, ISS

transcription cis-regulatory region binding (molecular function, GO:0000976)
- PER2: enables, ISS

transcription coactivator activity (molecular function, GO:0003713)
- PER2: enables, ISS

transcription coactivator binding (molecular function, GO:0001223)
- hif-1a: enables, ISS

chromatoid body (cellular component, GO:0033391)
- Clock: located in, ISS

cytoplasm (cellular component, GO:0005737)
- Clock: located in, ISS
- CRY1: located in, ISS
- CRYAB: located in, ISS
- PER2: located in, ISS

cytosol (cellular component, GO:0005829)
- Clock: located in, ISS

extracellular region (cellular component, GO:0005576)
- CRYAB: located in, ISS

lysosome (cellular component, GO:0005764)
- CRYAB: located in, ISS

nucleus (cellular component, GO:0005634)
- Clock: located in, ISS
- CRY1: located in, ISS
- CRYAB: located in, ISS
- PER2: located in, ISS
- hif-1a: located in, ISS

protein-containing complex (cellular component, GO:0032991)
- CRYAB: part of, ISS

transcription regulator complex (cellular component, GO:0005667)
- Clock: part of, ISS

Organism: Nannospalax ehrenbergi
